GO term: RNA polymerase II, core complex
Species: Saccharomyces cerevisiae S288C
Database: Gene Ontology annotations
Description: RNA polymerase II, one of three nuclear DNA-directed RNA polymerases found in all eukaryotes, is a multisubunit complex; typically it produces mRNAs, snoRNAs, and some of the snRNAs. Two large subunits comprise the most conserved portion including the catalytic site and share similarity with other eukaryotic and bacterial multisubunit RNA polymerases. The largest subunit of RNA polymerase II contains an essential carboxyl-terminal domain (CTD) composed of a variable number of heptapeptide repeats (YSPTSPS). The remainder of the complex is composed of smaller subunits (generally ten or more), some of which are also found in RNA polymerases I and III. Although the core is competent to mediate ribonucleic acid synthesis, it requires additional factors to select the appropriate template.
Identifier: GO:0005665
Synonyms: DNA-directed RNA polymerase II, core complex
Parent terms: is a nuclear DNA-directed RNA polymerase complex; part of RNA polymerase II, holoenzyme
Aspect: cellular component
Evidence codes: IBA biological aspect of ancestor; IDA direct assay; IEA electronic annotation; IMP mutant phenotype; IPI physical interaction

Genes annotated directly (13):
- RPB10 (DNA-directed RNA polymerase core subunit RPB10): part of, IPI PMID:12746495; IDA PMID:1331084; IDA PMID:1748681; IBA; 1 more
- RPB11 (DNA-directed RNA polymerase II core subunit RPB11): part of, IPI PMID:12746495; IDA PMID:1331084; IEA; IBA
- RPB2 (DNA-directed RNA polymerase II core subunit RPB2): part of, IPI PMID:12746495; IDA PMID:1331084; IDA PMID:2183013; IDA PMID:2186966; 2 more
- RPB3 (DNA-directed RNA polymerase II core subunit RPB3): part of, IPI PMID:12746495; IDA PMID:1331084; IDA PMID:2183013; IDA PMID:2186966; 1 more
- RPB4 (DNA-directed RNA polymerase II subunit RPB4): part of, IPI PMID:12746495; IDA PMID:1331084; IPI PMID:15591044; IDA PMID:2183013; 2 more
- RPB5 (DNA-directed RNA polymerase core subunit RPB5): part of, IPI PMID:12746495; IDA PMID:1331084; IDA PMID:2183013; IDA PMID:2186966; 2 more
- RPB7 (DNA-directed RNA polymerase II subunit RPB7): part of, IPI PMID:12746495; IDA PMID:1331084; IPI PMID:15591044; IDA PMID:2183013; 3 more
- RPB8 (DNA-directed RNA polymerase core subunit RPB8): part of, IPI PMID:12746495; IDA PMID:1331084; IDA PMID:2183013; IDA PMID:2186966; 1 more
- RPB9 (DNA-directed RNA polymerase II core subunit RPB9): part of, IPI PMID:12746495; IDA PMID:1331084; IDA PMID:2183013; IDA PMID:2186966; 2 more
- RPC10 (DNA-directed RNA polymerase core subunit RPC10): part of, IPI PMID:12746495; IDA PMID:1331084; IDA PMID:1748681; IBA
- RPO21 (DNA-directed RNA polymerase II core subunit RPO21): part of, IPI PMID:12746495; IDA PMID:1331084; IDA PMID:2183013; IDA PMID:2186966; 2 more
- RPO26 (DNA-directed RNA polymerase core subunit RPO26): part of, IPI PMID:12746495; IDA PMID:1331084; IDA PMID:2183013; IDA PMID:2186966; 2 more
- SPN1 (transcription factor SPN1): is active in, IMP PMID:32941642
